Gene set: PULMONARY HYPERTENSION
Species: Homo sapiens
Database: Enrichr library ClinVar 2025
Set type: genes associated with a disease
Resource: https://www.ncbi.nlm.nih.gov/clinvar/

Genes (12):
SMAD4, ATP13A3, SMAD9, ACVRL1, PM20D1, BMPR1B, PAH, TBX4, ENG, CAV1, BMPR2, KCNK3
